Organism: Homo sapiens
Source: KEA3, GTEx.coexp library
Content: genes co-expressed with the kinase across GTEx samples

Co-expressed genes (300):
CYBC1, ARRB2, HLA-F, PYGL, GRK6, RIPK3, FGD2, DOK3, GNAI2, IL18RAP, C5AR2, FKBP15, RNF149, GMIP, RNASE6, PSTPIP2, TREML2, LAPTM5, FLI1, ABTB1, ALPK1, APBB1IP, NLRP12, ARHGAP30, NPL,
SIPA1, C16orf54, LCP2, TBC1D10C, PTAFR, MIIP, MS4A6A, SLC11A1, MILR1, OSCAR, GPR65, CD53, PGS1, ADGRE5, LINC02908, SLC9A8, TLR1, MPEG1, PLCB2, PSMB8-AS1, PTPN6, PELATON, CASP8, CNPY3, SP110,
SYK, DOK1, LAIR1, QTGAL, ARPC1B, INPP5D, CD33, HCLS1, ARHGAP45, MFNG, ITGAM, JAML, GPSM3, NADK, NMI, GIMAP1, GSDMD, CORO1A, IL18R1, PRAM1, GAB3, CEACAM4, TLR8, EVI2B, WAS,
CYBA, ZDHHC18, IL17RA, SPI1, RIN3, SECTM1, LILRA4, ITGB2, SIGLEC9, ITGB2-AS1, LILRA5, CD300LF, VENTX, H3-3A, SLA, TRIM21, GIMAP2, CLEC7A, ICAM3, PPM1M, LY96, SH2D3C, NCF2, SELPLG, TNFRSF10C,
ARHGAP9, ARHGAP4, CIDEB, CR1, ITGAX, ALOX5AP, ATG16L2, LINC00528, C1orf162, NCF4-AS1, RARA-AS1, NLRC4, LILRA6, RPS6KA1, HLA-B, CFP, UNC13D, RGS19, LYN, ADGRE1, HLA-C, FCGR2A, IMPDH1, BIN2, NCF4,
LILRA2, CD1D, SHKBP1, KCNE1, RAB32, IL27RA, RNF166, P2RY13, PIK3CD, TYMP, ADAP2, LINC02422, TNFSF8, JAK3, ACAP1, PSTPIP1, CARD8, VSIR, IFITM2, GLIPR2, C3orf86P, SLC12A9, SMAP2, ARHGAP15, GPR141,
SASH3, RGS18, TLR5, FCGR1BP, LINC02285, SLC15A3, FLOT2, CEACAM21, CD300C, TLR6, MEFV, MCTP2, FGD3, RASGRP2, GRK2, CCND3, FRAT1, LITAF, LINC01410, SOWAHD, CARD9, VASP, SIRPB1, FUT7, CDC42SE1,
DYSF, COTL1, CCR2, STK17B, CD37, RIPOR2, UNC93B1, SIRPB2, RASGRP4, LINC00937, RNASET2, APOBEC3A, CASP4, RGL4, MYD88, CASP1, XPO6, IKZF1, CLEC4E, NCF1B, HCK, CASP10, FGR, IL10RB, TBXAS1,
CCR1, IGFLR1, MYO1F, STXBP2, TLR4, PTPRC, PIK3CG, VIM-AS1, LAT2, BST1, MXD3, CKLF, CYTH4, USF1, CALHM6, MLKL, LILRB3, ARAP1, SIGLEC10, TIPE2, MSL3, FERMT3, FCER1G, GMFG, CARD16,
ST8SIA4, ARL11, ADGRE2, RENBP, IRAK3, ARHGAP25, CSF2RA, RHOG, ADGRG3, NFAM1, APOBR, THEMIS2, LPAR2, DDX60L, HCG27, C19orf38, VAV1, GIMAP4, FPR1, IL10RA, PYCARD, AGTRAP, SNX20, PLEKHO2, ARHGEF1,
NCF1C, PARVG, HLA-E, DPEP2, CARD8-AS1, IGSF6, FRAT2, TCIRG1, CSF2RB, MIR3667HG, LRRC25, CORO7, CMTM7, S1PR4, FPR2, LIMD2, NFE2, LILRA1, ARHGDIB, LST1, SIGLEC5, ALOX5, CSF3R, SENCR, IFNAR2,
AIF1, ADAM8, MAP3K3, HK3, TLR2, LTB, AOAH, PPM1F, GAPT, CLEC4A, SIGLEC7, ZNF467, ST20, PIK3R5, FMNL1, SAP25, TYROBP, S100Z, PEAK3, STX11, TPK1, SIGLEC14, LILRB2, NAIP, ALPL

Kinase: FES (FES proto-oncogene, tyrosine kinase)
